Organism: Homo sapiens
Source: Harmonizome dataset GO Cellular Component Annotations 2023
Set type: cellular component
Association: gene-cellular component associations from curated gene annotations
Measurement: association by literature curation

Genes (64):
- ACTN1 (actinin alpha 1)
- ACTN2 (actinin alpha 2)
- ACTN3 (actinin alpha 3)
- ACTN4 (actinin alpha 4)
- AKAP13 (A-kinase anchoring protein 13)
- BSN (bassoon presynaptic cytomatrix protein)
- CAPN2 (calpain 2)
- CDH1 (cadherin 1)
- CDH2 (cadherin 2)
- CLASP1 (cytoplasmic linker associated protein 1)
- CLDN5 (claudin 5)
- CORO1A (coronin 1A)
- COTL1 (coactosin like F-actin binding protein 1)
- CTTN (cortactin)
- DBN1 (drebrin 1)
- DLG4 (discs large MAGUK scaffold protein 4)
- DYNLL1 (dynein light chain LC8-type 1)
- EEF1A1 (eukaryotic translation elongation factor 1 alpha 1)
- EPB41 (erythrocyte membrane protein band 4.1)
- ERC1 (ELKS/RAB6-interacting/CAST family member 1)
- ERC2 (ELKS/RAB6-interacting/CAST family member 2)
- EZR (ezrin)
- FLOT1 (flotillin 1)
- FLOT2 (flotillin 2)
- GCOM1 (GCOM1, MYZAP-POLR2M combined locus)
- GSN (gelsolin)
- GYPC (glycophorin C (Gerbich blood group))
- GYS2 (glycogen synthase 2)
- LANCL2 (LanC like glutathione S-transferase 2)
- LASP1 (LIM and SH3 protein 1)
- LLGL1 (LLGL scribble cell polarity complex component 1)
- LLGL2 (LLGL scribble cell polarity complex component 2)
- MAPRE1 (microtubule associated protein RP/EB family member 1)
- MISP (mitotic spindle positioning)
- MLPH (melanophilin)
- MYADM (myeloid associated differentiation marker)
- MYO1A (myosin IA)
- MYRIP (myosin VIIA and Rab interacting protein)
- NSMF (NMDA receptor synaptonuclear signaling and neuronal migration factor)
- PCLO (piccolo presynaptic cytomatrix protein)
- PLEKHH2 (pleckstrin homology, MyTH4 and FERM domain containing H2)
- RAPGEF3 (Rap guanine nucleotide exchange factor 3)
- RDX (radixin)
- RIMS1 (regulating synaptic membrane exocytosis 1)
- RIMS2 (regulating synaptic membrane exocytosis 2)
- RIMS3 (regulating synaptic membrane exocytosis 3)
- RIMS4 (regulating synaptic membrane exocytosis 4)
- SELE (selectin E)
- SHROOM1 (shroom family member 1)
- SHROOM2 (shroom family member 2)
- SHROOM3 (shroom family member 3)
- SHROOM4 (shroom family member 4)
- SLC2A1 (solute carrier family 2 member 1)
- SLC4A1 (solute carrier family 4 member 1 (Diego blood group))
- SPTA1 (spectrin alpha, erythrocytic 1)
- SPTAN1 (spectrin alpha, non-erythrocytic 1)
- SPTB (spectrin beta, erythrocytic)
- SPTBN1 (spectrin beta, non-erythrocytic 1)
- SPTBN2 (spectrin beta, non-erythrocytic 2)
- SPTBN4 (spectrin beta, non-erythrocytic 4)
- SPTBN5 (spectrin beta, non-erythrocytic 5)
- TRPC4 (transient receptor potential cation channel subfamily C member 4)
- TRPV4 (transient receptor potential cation channel subfamily V member 4)
- WDR1 (WD repeat domain 1)

Set: cortical cytoskeleton
The portion of the cytoskeleton that lies just beneath the plasma membrane. (Gene Ontology, GO_0030863)
Link: http://amigo.geneontology.org/amigo/term/GO:0030863
